FOXJ3 (forkhead box J3)
Homo sapiens, DoRothEA, low-confidence levels D and E

Confidence scale: A (highest, curated) to E (lowest, predicted from motifs or co-expression)

Confidence E, positive mode of regulation (1398):
AAK1, ABCB1, ABCB11, ABHD16A, ABI1, ABI2, ABI3BP, ABL2, ABR, ACADM, ACAP2, ACBD3, ACKR2, ACKR4, ACOT4, ACOT7, ACVR2A, ACYP1, ADAM15, ADAM17, ADAMTS13, ADAMTS6, ADAR, ADARB2, ADAT2,
ADH1A, ADNP2, ADRB2, ADSS2, ADTRP, AFDN, AFF4, AFG2A, AGBL1, AGBL3, AGBL4, AGFG1, AGGF1, AGO2, AGO3, AHCTF1, AHI1, AKAP13, AKT2, ALG1L1P, ALG5, ALG9, ALKBH7, ALMS1, ALPK1,
AMBRA1, AMER2, AMPH, AMY2B, ANAPC1, ANAPC5, ANGPT1, ANK3, ANKHD1, ANKIB1, ANKLE2, ANKMY1, ANKRD10, ANKRD13C, ANKRD17, ANKRD28, ANKRD36C, ANKRD49, ANO6, AP1AR, AP1G1, AP4S1, APPBP2, AQR, ARFGEF1,
ARHGAP12, ARHGAP17, ARHGAP21, ARHGAP24, ARHGAP25, ARHGAP28, ARHGAP29, ARHGEF10, ARHGEF18, ARHGEF26, ARHGEF7, ARID1B, ARID2, ARID4B, ARIH1, ARIH2, ARK2N, ARL5C, ARMC8, ARMCX4, ARRDC2, ASB14, ASH1L, ASXL1, ATAD1,
ATAD2B, ATAD5, ATF2, ATG2B, ATG4A, ATL3, ATM, ATP11B, ATP11C, ATP13A2, ATP1A2, ATP6V0A2, ATP7A, ATP9B, ATPAF1, ATR, ATRX, ATXN2, ATXN7, AVL9, B3GALT4, B3GAT2, B4GALT3, BABAM2, BARD1,
BAZ2A, BCAR3, BCAS3, BCL2L13, BCLAF1, BCLAF3, BDP1, BLOC1S1, BLOC1S6, BLTP1, BLTP3A, BMF, BMP4, BNC2, BNIP2, BOD1L1, BPTF, BRAF, BRD4, BRINP1, BRPF3, BRWD1, BRWD3, BTAF1, BTBD9,
BTN1A1, BUD23, C11orf58, C14orf39, C3orf62, C5orf52, C8orf44, C9, C9orf72, CACHD1, CACNA1E, CACUL1, CALD1, CAND1, CAPN7, CASC3, CASD1, CC2D2A, CCAR1, CCDC112, CCDC117, CCDC174, CCDC178, CCDC186, CCDC30,
CCDC50, CCDC9, CCDC91, CCER2, CCL20, CCL3, CCNB3, CCNH, CCNK, CCNL1, CCNT1, CCNT2, CCP110, CCSER1, CD163L1, CD47, CD69, CDC27, CDC42SE2, CDC50A, CDH10, CDH12, CDH19, CDK12, CDK17,
CDS2, CDYL, CEACAM21, CELA3A, CELF1, CENPI, CEP120, CEP128, CEP152, CEP192, CEP250, CEP290, CEP350, CEP57, CEP70, CEP95, CEPT1, CFAP47, CFAP52, CFAP69, CFAP97, CHD1, CHD2, CHD7, CHM,
CHMP2B, CHORDC1, CHRM3, CHRM5, CHST12, CHST9, CIB4, CIRSR, CKAP5, CLASP1, CLCA1, CLCN4, CLCN6, CLDN24, CLEC1A, CLIC5, CLINT1, CLIP3, CLK3, CNOT2, CNOT4, CNOT6L, CNOT7, CNPPD1, CNTRL,
COG1, COG3, COL21A1, COL6A6, COMT, COPS7A, CPA2, CPNE2, CPSF6, CRBN, CREBL2, CRHR1, CRIM1, CSNK1A1, CSPP1, CTDSPL2, CUL3, CUL4A, CUX1, CXorf38, CYLD, CYP2A6, CYP2A7, CYP2C8, CYP4Z1,
DACH2, DAZ2, DAZ4, DBR1, DCAF1, DCAF16, DCAF5, DCHS2, DCP1A, DCPS, DCTN4, DCUN1D4, DDHD1, DDHD2, DDX18, DDX19A, DDX39B, DDX42, DDX46, DDX47, DECR2, DEK, DELE1, DENND4A, DENND4C,
DEPP1, DGKA, DGKH, DHX15, DHX36, DICER1, DIO1, DIPK1A, DIS3, DMC1, DMRTA2, DMXL1, DNAI7, DNAJB14, DOCK9, DOP1A, DRC9, DSE, DTD2, DTX3, DUSP12, DUSP21, DYNC2I1, DYNLRB1, EBLN2,
EDEM1, EDIL3, EEA1, EEF2K, EFHD1, EGFR, EHMT2, EID2, EIF3CL, EIF4ENIF1, ELAPOR2, ELF1, ELK4, ELMO1, ELP2, EML4, EMSY, ENO2, ENTPD4, EPB41, EPB41L2, EPSTI1, EQTN, ERBIN, ERCC4,
ERCC6L2, ESCO1, ESCO2, ESRRG, ESYT2, EXOC4, EYA2, FAM133B, FAM135B, FAM13A, FAM149B1, FAM177A1, FAM199X, FAM53C, FAM76B, FAM81B, FAM89B, FAM91A1, FAM9C, FAR1, FBXO11, FBXO17, FBXO28, FBXO38, FBXO42,
FBXO48, FBXW11, FBXW2, FBXW7, FCHSD1, FCSK, FEM1C, FGFR1OP2, FHAD1, FHIP2A, FILIP1, FIP1L1, FKBP15, FKBP5, FLNB, FLT4, FMO1, FMO5, FMR1, FN1, FNBP4, FNIP1, FOCAD, FOXK1, FOXO3,
FOXP1, FOXP2, FOXP4, FOXRED1, FRMD3, FRMPD2, FRS2, FRY, FUBP1, FUBP3, FUCA1, FUS, G2E3, G3BP1, GALNT11, GALP, GAN, GAPVD1, GATAD2B, GBA3, GBP2, GC, GCC2, GCNT2, GDAP1L1,
GGNBP2, GHDC, GIGYF2, GKAP1, GLDN, GLIS3, GLUD2, GMPS, GNA13, GNGT1, GNPTAB, GOLGA1, GON4L, GPALPP1, GPATCH1, GPATCH2, GPATCH2L, GPATCH8, GPCPD1, GPHN, GPLD1, GPR107, GPR149, GPR161, GPR171,
GPR19, GPR82, GPRC5A, GRIPAP1, GRM1, GTF2I, GTPBP1, GYPC, H2AC1, H2BC1, HAUS2, HBA1, HBP1, HCFC2, HDAC6, HDAC9, HEATR5A, HEATR5B, HECTD1, HECTD4, HECW1, HELZ, HERC2, HEXB, HIGD2A,
HINFP, HIPK1, HIPK3, HIVEP1, HIVEP2, HMG20A, HMGCR, HMGXB4, HNRNPA3, HNRNPD, HNRNPDL, HNRNPH1, HNRNPH3, HNRNPL, HNRNPR, HNRNPU, HPS1, HSD17B12, HSH2D, HSPA13, HSPBAP1, HTR2B, HYAL4, HYCC2, ICAM3,
ICE1, IDO2, IDS, IER3IP1, IFI16, IFNA10, IFNA17, IFNA21, IFNA4, IFT38, IGFLR1, IL17A, IL21, IL23R, IL2RG, IL5RA, ILF3, IMMT, INMT, INO80D, INPP4A, INSL5, INTS6L, IPO5, IQCB1,
IREB2, IST1, ITCH, ITGA1, ITK, ITSN1, ITSN2, IVNS1ABP, JADE2, JMJD1C, KANK1, KANK2, KANSL1, KAT6A, KATNA1, KCNAB1, KCNH8, KCNIP4, KCNU1, KDM1A, KDM3A, KDM4C, KDM5A, KDM5C, KDM6A,
KDM7A, KIAA1328, KIAA1586, KIF13A, KIF27, KIF2A, KLHDC1, KLHL3, KLHL5, KLRG1, KMT2A, KMT2C, KMT2E, KPNA1, KPNA6, KRABD1, KREMEN1, KRTAP10-11, KRTAP13-2, KRTAP19-6, KRTAP3-1, KRTCAP3, LAMA1, LAMA4, LAMTOR2,
LARP1B, LARP4B, LATS1, LCP1, LDHA, LEF1, LEMD3, LIN54, LINC03040, LINC03041, LLPH, LMBR1, LPAR3, LRATD2, LRCH3, LRIG1, LRP10, LRP6, LRRFIP1, LRRIQ1, LSM14A, LSM4, LSM5, LTAP1, LTN1,
LUC7L, MACROD2, MAFF, MAGEB1, MAML1, MAP2, MAP3K19, MAP3K2, MAP3K7, MAP4, MAP4K3, MAP4K5, MAP7D1, MAP9, MAPK1IP1L, MAPK8, MAPK9, MAPKAPK5, MARCHF10, MARCHF3, MARCHF5, MARCHF6, MARCHF7, MARF1, MAST3,
MATR3, MB, MBD1, MBD5, MBIP, MBNL1, MC3R, MCM3AP, MED11, MED13, MED13L, MED14, MED23, MED30, MED6, MEF2A, MEIOB, MEPE, MET, METTL16, MIA2, MIB1, MICAL3, MIDEAS, MIER1,
MIGA1, MIPOL1, MKLN1, MKRN2, MLLT10, MLX, MMP21, MMP24, MNS1, MOB1A, MON2, MOSMO, MOSPD1, MRGPRX2, MRLN, MROH2A, MRPL20, MRPL32, MRPL57, MRPS15, MRRF, MSL1, MSRB1, MT1M, MTA3,
MTAP, MTF2, MTMR14, MTR, MTREX, MXI1, MYLK3, MYLK4, MYO15A, MYO19, MYRIP, MYSM1, MYT1L, NAA16, NAA25, NAA35, NACC1, NAF1, NAP1L2, NBPF9, NCBP1, NCF4, NCK1, NCOA1, NCOA2,
NCOR1, NCR2, NDRG1, NDUFAF4, NDUFAF7, NDUFB8, NDUFV1, NEGR1, NF1, NFAT5, NFIX, NFKBIL1, NFX1, NGDN, NIPBL, NKTR, NLGN4X, NLGN4Y, NLN, NMD3, NOM1, NOS1AP, NPAP1, NPAT, NPEPPS,
NPIPA1, NPIPA7, NPIPB3, NPIPB5, NPIPB6, NPIPB9, NR1I3, NR2C2, NRG4, NRXN1, NSD2, NSD3, NUBP2, NUCB2, NUDT21, NUFIP2, NUMB, NUP107, NUP153, NUP155, NUP160, NUP205, NUP43, NUP58, NUP98,
NUTM2A, NUTM2B, NXPE4, OGDH, OGFOD2, OMD, OPN3, OPN5, OPRM1, OR10H5, OR10R2, OR13C3, OR2A4, OR2C3, OR2M4, OR4A16, OR4S2, OR51A7, OR51D1, OR5B2, OR5M3, OR5M9, OR6A2, OR7A5, OR8H3,
OR8K5, OR8U3, OR9A2, ORC2, ORC4, OSBP, OSBPL3, OTUD3, OTUD4, OTUD5, OXSR1, P2RY12, PAFAH1B1, PAFAH1B3, PAK2, PALM2AKAP2, PAN3, PANK3, PAPOLG, PARD3, PARP2, PATJ, PATL1, PAWR, PAXBP1,
PBLD, PBX3, PCBD1, PCDH17, PCDHA12, PCDHGA2, PCDHGA8, PCID2, PCM1, PCMTD1, PCNX1, PDE12, PDE1A, PDE8A, PDK1, PDS5B, PDZRN3, PGCKA1, PGLS, PHC2, PHC3, PHEX, PHF10, PHF14, PHF20L1,
PHF21A, PHF3, PHF8, PHIP, PHLPP1, PI4KB, PIAS2, PICALM, PIERCE2, PIGT, PIGU, PIGW, PIK3C2A, PIK3C3, PIKFYVE, PIP5K1A, PIP5KL1, PIPOX, PIWIL3, PKN2, PKP4, PLA2G4E, PLCB1, PLEKHA1, PLEKHA3,
PLGRKT, PLXDC2, PMS1, PNISR, POLK, POLN, POLR3E, POM121, POM121C, POMC, POU2F1, POU6F2, PPFIA1, PPFIA3, PPHLN1, PPIG, PPIL4, PPM1H, PPP1R8, PPP2R2A, PPP2R5E, PPP3CC, PPP4R3A, PPP6R3, PPT1,
PPTC7, PRAME, PRDM13, PRH1, PRKAA1, PRKD3, PRKG2, PRM1, PROS1, PRP4K, PRPF3, PRPF40A, PRRC2C, PSD3, PSD4, PSMA3, PSMC6, PSMD10, PSMD11, PSMD6, PSME3IP1, PTAR1, PTBP2, PTBP3, PTK2,
PTPRH, PTPRS, PTPRU, PTTG1IP, PUM1, PUM2, PURB, QKI, QRICH1, QTMAN, R3HCC1L, R3HDM2, RAB18, RAB21, RAB3GAP1, RAB3GAP2, RAB3IP, RAB5A, RABEP1, RABGAP1, RABL6, RAC1, RAD21, RAD54L2, RALGAPA1,
RANBP2, RAPGEF5, RAPGEF6, RASA1, RASA2, RAVER2, RBAK, RBAK-RBAKDN, RBFOX1, RBM12B, RBM17, RBM25, RBM27, RBM33, RBMS3, RBPJ, RBPMS, RBSN, RC3H1, RC3H2, RCN3, RCOR1, RCOR3, RECK, REL,
RETREG2, REV1, RFX7, RGL4, RGPD5, RGS1, RGS4, RHNO1, RHOV, RIC1, RICTOR, RIF1, RIMKLB, RIMS1, RINT1, RIOK3, RIT2, RLF, RLIM, RLN2, RMDN2, RMDN3, RMI2, RMP64, RNF111,
RNF125, RNF135, RNF149, RNF168, RNF169, RNF19A, RNF220, RNF38, RNMT, RO60, RORA, RPH3AL, RPRD1A, RPS6KB1, RPSA, RRH, RRM2B, RRN3, RRP12, RSBN1, RSF1, RSRC2, RTRAF, RUFY2, RUFY3,
RYK, RYR1, SAFB, SART3, SATB1, SBF2, SBNO1, SCAF1, SCAF11, SCAF4, SCAF8, SCAMP1, SCAPER, SCML1, SCRG1, SCRN3, SCYL2, SDHA, SEC23IP, SEC24B, SEC31A, SEC31B, SEC63, SEH1L, SENP5,
SENP6, SEPTIN7, SERPINC1, SERPINI2, SERTAD2, SESTD1, SETD2, SETD5, SETD6, SETDB1, SETX, SF1, SFI1, SFMBT1, SFPQ, SGCG, SH3D19, SH3RF1, SH3YL1, SHPRH, SIAH1, SIGLEC11, SIGLECL1, SIK3, SIPA1L1,
SKIDA1, SLAMF6, SLC10A7, SLC11A2, SLC14A2, SLC15A4, SLC16A3, SLC16A5, SLC16A7, SLC19A2, SLC24A2, SLC25A11, SLC25A19, SLC25A36, SLC25A52, SLC28A2, SLC2A10, SLC30A4, SLC30A9, SLC35F1, SLC36A4, SLC37A3, SLC39A10, SLC44A5, SLC47A1,
SLC49A4, SLC4A7, SLC6A2, SLC71A1, SLC7A2, SLC9C1, SLCO1A2, SLK, SLPI, SLTM, SLU7, SMAD2, SMAD4, SMAD5, SMARCAD1, SMARCC1, SMC5, SMCHD1, SMG1, SMG6, SMNDC1, SMPD4, SMURF1, SMURF2, SNAP23,
SNIP1, SNRNP200, SNRPA1, SNX1, SNX13, SNX27, SOCS4, SORCS1, SOS1, SOS2, SOSTDC1, SOX5, SP1, SP140L, SP3, SPAG8, SPAG9, SPART, SPATA31F1, SPDYE4, SPECC1, SPEF2, SPINK1, SPINK7, SPOPL,
SPRED2, SPSB3, SPTAN1, SQSTM1, SREK1, SRPK2, SRRM1, SRSF10, SRSF11, SRSF4, SSX2IP, STAG1, STAM, STEAP2, STK24, STK32C, STK4, STRAP, STRN3, STX17, STX8, SUDS3, SUGCT, SUN3, SUPT20H,
SYK, SYN3, SYNJ1, SYT1, TAAR1, TAB3, TAF1, TAF1B, TAF1D, TAF4, TANC1, TAOK1, TARDBP, TAS2R38, TAS2R8, TASOR2, TASP1, TBC1D15, TBC1D23, TBC1D32, TBCK, TBK1, TBL1XR1, TCERG1, TCF20,
TCF7L2, TDRD1, TEAD1, TEK, TENM2, TENT4A, TEX44, TEX56P, TFAP4, TFDP2, TGFBI, THOC2, TIAM2, TIPARP, TIPIN, TLE5, TLK1, TLK2, TMBIM4, TMCO4, TMEM131, TMEM161B, TMEM163, TMEM167B, TMEM181,
TMEM263, TMEM35B, TMEM62, TMF1, TMX3, TNFRSF1A, TNFSF8, TNKS, TNKS2, TNPO1, TNXB, TOR1AIP1, TP53BP1, TP53BP2, TP73, TPP2, TRA2A, TRAF6, TRAPPC1, TRAPPC5, TRAPPC6B, TRAPPC8, TRERF1, TRIB2, TRIM16,
TRIM32, TRIM33, TRIM44, TRIO, TRIP12, TRIP4, TRPM7, TRPV4, TSGA10, TSPAN16, TST, TTC17, TTC21B, TTC3, TTC36, TTLL5, TUBGCP3, TUT4, TXLNG, TXNDC12, TYRP1, TYW1, TYW1B, U2AF1, U2SURP,
UBAP2L, UBE2E3, UBE2V1, UBE3A, UBE4A, UBP1, UBQLN1, UBQLNL, UBR1, UBR2, UBR3, UBR5, UBXN4, UCMA, UFC1, UFL1, UGT8, UHRF2, UIMC1, UMODL1, UNC5C, USP12, USP14, USP15, USP24,
USP36, USP37, USP42, USP45, USP46, USP47, USP48, USP49, USP6NL, USP7, USP8, UVRAG, VAMP4, VANGL1, VHL, VIM, VNN1, VNN2, VPS13C, VPS13D, VPS36, VPS54, VRK2, VTI1A, WAC,
WAPL, WASL, WDFY1, WDFY3, WDR26, WDR33, WDR35, WDR36, WDR70, WDR72, WDR75, WDR90, WDTC1, WIPI2, WNT16, WRN, WTAP, XKR3, XPO7, XPOT, XRN1, YAP1, YDJC, YIPF4, YIPF6,
YIPF7, YTHDC1, YTHDC2, YY1AP1, ZBED5, ZBTB11, ZBTB17, ZBTB37, ZBTB43, ZC3H11A, ZC3H14, ZC3H15, ZC3H7A, ZCCHC14, ZCCHC2, ZCCHC8, ZDHHC17, ZDHHC2, ZDHHC23, ZFP14, ZFP91, ZG16, ZMYM2, ZMYM5, ZNF148,
ZNF160, ZNF207, ZNF239, ZNF280C, ZNF292, ZNF30, ZNF302, ZNF322, ZNF326, ZNF329, ZNF333, ZNF345, ZNF358, ZNF397, ZNF407, ZNF445, ZNF451, ZNF496, ZNF507, ZNF529, ZNF567, ZNF592, ZNF609, ZNF611, ZNF620,
ZNF621, ZNF638, ZNF639, ZNF654, ZNF655, ZNF667, ZNF711, ZNF721, ZNF728, ZNF736, ZNF789, ZNF790, ZNF791, ZNF844, ZNG1A, ZNG1E, ZNRF3, ZRANB2, ZSWIM6, ZUP1, ZXDB, ZYG11B, ZZZ3
